Organism: Homo sapiens
Source: ChEA3, ARCHS4 co-expression library
Content: the 300 genes whose expression follows the factor's most closely across public RNA-seq samples

Co-expressed genes (300):
KMT2D, PRRC2A, SRRM2, HCFC1, POM121, PRPF8, PRR12, HUWE1, PRRC2B, TRRAP, HNRNPUL1, ATXN2L, KMT2B, SUPT6H, CIC, PCNX3, ACIN1, SEC16A, SF1, SETD1A, ANKRD52, LENG8, SPEN, SYMPK, KDM5C,
NCOR2, FBRS, ILF3, UBR4, U2AF2, CHERP, ATN1, RAVER1, INTS1, GCN1, RAI1, EIF4G1, TAOK2, PKD1P1, UPF1, POLR2A, GTF3C1, CPSF7, SF3A1, POM121C, DNM2, INCENP, MAZ, INPPL1, MYBBP1A,
TNRC18, MDC1, LARP1, POLE, MLLT6, EP300, ZMIZ2, PPP6R1, DOT1L, WNK1, ZNF512B, ARID1A, SNRNP70, BAG6, CNOT3, UBA1, GANAB, FUS, PTPN23, UBAP2L, BLTP2, CREBBP, CLUH, BAZ2A, ERF,
SNRNP200, RNF40, BCL9L, SMG5, SKI, SCAF1, CAPN15, NUP210, HNRNPL, UBTF, NEURL4, REXO1, NOP9, NACC1, SF3A2, ZC3H7B, SBF1, EEF2, PBX2, FBRSL1, GATAD2A, PRKCSH, BRD2, RPTOR, CNOT1,
KDM2A, CIZ1, FBXL19, HNRNPUL2-BSCL2, SREBF2, PHRF1, ZNF598, CHD3, MINK1, PIEZO1, BCOR, TCF20, CAD, MTA1, MED12, NDOR1, ZNF865, SETD1B, DDX11, SCRIB, GBF1, SLC7A1, CARM1, SMCR8, SRRT,
CABIN1, MAML1, SP1, CPSF1, DVL3, TAF15, DAZAP1, CSNK1D, ANAPC2, STRN4, MARK2, TRIM28, GIGYF1, NSD1, LMNB2, GLYR1, PRPF19, MT-ND5, CDK12, CLASRP, POLR1A, SMG7, GTPBP1, SYNGAP1, PLCG1,
TMEM259, HIRA, PPP1R9B, ZNF646, ARHGDIA, TNPO2, RAPGEF1, NUMA1, DHX37, WIZ, VARS1, SMC1A, MEF2D, ZNF768, MYH9, NUP153, SZRD1, LDB1, ATXN7L3, MYO9B, DDX39B, MTCL2, RERE, TSC2, ARHGEF2,
PIP5K1A, TBC1D9B, IRS4, PACS1, ABL1, USP19, WDTC1, MTA2, ASXL1, CHD4, ZSWIM8, DENND4B, DIDO1, TICRR, CCAR2, PPRC1, ARHGAP35, WASH5P, ZDHHC8, NPLOC4, SAMD4B, HECTD4, AP3D1, SEPTIN9, SNAPC4,
MGRN1, DCAF15, MED15, CICP14, FOXK1, MLLT1, RCC2, PLXNB2, BTBD2, EIF3C, PLAGL2, FAM120A, MTOR, MPRIP, ITPR3, ZNF703, SF3B3, GAK, GGA3, SSRP1, YLPM1, NUP188, MOGS, PKN1, GSK3A,
REPIN1, LMNB1, ANKRD11, NSD2, ZNF777, PI4KA, SLC4A2, CSNK1G2, ATP13A1, IRAK1, RNF44, SELENON, CRAMP1, KHSRP, TRAF7, ZMIZ1, ELF4, DHX38, MBD6, SAFB, ARHGEF11, HNRNPU, URB1, DDX17, SETD5,
EP400, AKT1, TBC1D10B, RANGAP1, PATL1, INO80E, EDC4, SMARCC2, TLN1, ACTN4, ARFGAP1, AKT1S1, ZNF609, ABCC1, SMG1, MAST2, HERC2, PPP1R12C, SART1, RTEL1, MAPK8IP3, XAB2, RAB35, IRF2BP1, PRKDC,
RBM33, ESPL1, GSE1, CHD8, MED25, TCF3, FASN, COXFA4, CDC42BPB, TYK2, CRTC2, SFPQ, ZNF384, GRK2, SIPA1L3, SUPT5H, ZNF142, FAM168B, SMPD4, PSMD3, CMTR1, NCAPD2, CCDC85C, INTS3, ATXN1L

Transcription factor: SRCAP (Snf2 related CREBBP activator protein)
